Organism: Mus musculus
Source: Gene Ontology annotations
Aspect: molecular function
Evidence codes: IBA biological aspect of ancestor; NAS non-traceable author statement

Genes annotated directly (1):
- Ldhd: enables, NAS PMID:12127981; IBA

GO term: D-lactate dehydrogenase (NAD+) activity
Catalysis of the reaction: (R)-lactate + NAD+ = H+ + NADH + pyruvate.
Identifier: GO:0008720
Parent terms: is a D-lactate dehydrogenase activity; is a (2R)-2-hydroxyacid dehydrogenase (NAD+) activity
